Organism: Schizosaccharomyces pombe
Source: PomBase single-locus phenotype annotations

Genes whose perturbation gives this phenotype (1):
- cut12 (protein Cut12): cut12-1 (partial_amino_acid_deletion, Not assayed or wild type, microscopy) PMID:19487457

Phenotype: abnormal old mitotic spindle pole body insertion into nuclear envelope, with spindle pole body in nucleoplasm
A cellular process phenotype observed in the vegetative growth phase of the life cycle in which the insertion of the old spindle pole body (SPB) into the nuclear envelope is abnormal, and the SPB enters the nucleus. The old SPB may be transiently inserted into the nuclear envelope but does not remain in place as normal.
Identifier: FYPO:0007427
Synonyms: abnormal establishment of old mitotic spindle pole body localization to nuclear envelope, with spindle pole body in nucleoplasm; abnormal old mitotic SPB insertion into nuclear envelope, with spindle pole body in nucleoplasm; abnormal old mitotic spindle pole body insertion into nuclear envelope, with spindle pole body in nucleoplasm during vegetative growth
Parent terms: is a abnormal mitotic spindle pole body insertion into nuclear envelope, with spindle pole body in nucleoplasm
